GO Molecular Function 2018
Organism: Saccharomyces cerevisiae
Source: YeastEnrichr
Each entry lists genes annotated to a Gene Ontology molecular function.

polymerase III regulatory region sequence-specific DNA binding (GO:0000992): PZF1, TFC8, TFC7, TFC6, TFC4, TFC3, TFC1
phosphatidylinositol monophosphate phosphatase activity (GO:0052744): INP53, YMR1, SAC1, INP52, INP51
phosphatidylinositol-3,5-bisphosphate phosphatase activity (GO:0106018): INP53, SAC1, INP52, FIG4, INP51
phosphatidylinositol phosphate 5-phosphatase activity (GO:0034595): INP54, INP53, SAC1, INP52, FIG4, INP51
poly-pyrimidine tract binding (GO:0008187): PES4, RRP5, SMX3, MIP6, PUB1, PAB1, RNP1, MPP6
adenyl nucleotide binding (GO:0030554): MGE1, NUP159, LHS1, SSE2, SIL1, FES1, SSE1
protein-DNA loading ATPase activity (GO:0033170): RFC4, DCC1, RFC5, RFC2, RAD24, RFC3, RFC1
oxidoreductase activity, oxidizing metal ions, NAD or NADP as acceptor (GO:0016723): FRE1, FRE3, FRE2, FRE5, FRE4, FRE7, FRE6
diphosphotransferase activity (GO:0016778): PRS3, PRS2, PRS5, PRS4, PRS1, FOL1, THI80
phosphatase inhibitor activity (GO:0019212): IGO2, SIS2, GLC8, VHS3, IGO1, ZDS1
protein-arginine N-methyltransferase activity (GO:0016274): HMT1, SFM1, YKL162C, HSL7, RMT2
solute:cation symporter activity (GO:0015294): SMF1, STL1, YBR219C, MAL11, MAL31, YBR220C
RNA polymerase II C-terminal domain binding (GO:0099122): CTR9, LEO1, RTF1, CDC73, PAF1
acidic amino acid transmembrane transporter activity (GO:0015172): ODC1, ODC2, AVT6, DIP5, AVT7, AVT5, AGC1
monovalent cation:proton antiporter activity (GO:0005451): NHX1, VNX1, NHA1, VCX1, KHA1
cation channel activity (GO:0005261): CSC1, YVC1, TOK1, CCH1, MID1
phosphofructokinase activity (GO:0008443): PFK26, PFK27, YLR345W, PFK2, FBP26, PFK1
ubiquitin-like protein conjugating enzyme binding (GO:0044390): HEL1, IPA1, ITT1, DON1, DCN1, CUE5
protein-cysteine S-acyltransferase activity (GO:0019707): SHR5, PFA3, ERF2, SWF1, PFA5, PFA4
amylase activity (GO:0016160): IMA1, MAL12, IMA4, IMA5, IMA2, IMA3, MAL32
